# AICA-ribosiduria ORPHA:250977

Organism: Homo sapiens
Source: Enrichr library Orphanet Augmented 2021
Set type: genes associated with a disease
Resource: http://www.orphadata.org/

Genes (101):
- SHMT2 (serine hydroxymethyltransferase 2)
- SAE1 (SUMO1 activating enzyme subunit 1)
- POLD2 (DNA polymerase delta 2, accessory subunit)
- PSMC5 (proteasome 26S subunit, ATPase 5)
- NOP2 (NOP2 nucleolar protein)
- RCC1 (regulator of chromosome condensation 1)
- PAICS (phosphoribosylaminoimidazole carboxylase and phosphoribosylaminoimidazolesuccinocarboxamide synthase)
- HSP90AB1 (heat shock protein 90 alpha family class B member 1)
- PRMT5 (protein arginine methyltransferase 5)
- PPIL1 (peptidylprolyl isomerase like 1)
- MRPL12 (mitochondrial ribosomal protein L12)
- MRPS2 (mitochondrial ribosomal protein S2)
- WDR5 (WD repeat domain 5)
- CTPS1 (CTP synthase 1)
- MCM3 (minichromosome maintenance complex component 3)
- CDCA8 (cell division cycle associated 8)
- UNG (uracil DNA glycosylase)
- SLC25A5 (solute carrier family 25 member 5)
- TMEM177 (transmembrane protein 177)
- MRPL9 (mitochondrial ribosomal protein L9)
- NUCLEOLIN (nucleolin multifunctional protein)
- CCDC86 (coiled-coil domain containing 86)
- SRM (spermidine synthase)
- ILF2 (interleukin enhancer binding factor 2)
- DCTPP1 (dCTP pyrophosphatase 1)
- ANP32B (acidic nuclear phosphoprotein 32 family member B)
- PDCD2L (programmed cell death 2 like)
- COPS6 (COP9 signalosome subunit 6)
- FARSB (phenylalanyl-tRNA synthetase subunit beta)
- NUDC (nuclear distribution C, dynein complex regulator)
- RANBP1 (RAN binding protein 1)
- BANF1 (barrier to autointegration nuclear assembly factor 1)
- CDCA5 (cell division cycle associated 5)
- ATIC (5-aminoimidazole-4-carboxamide ribonucleotide formyltransferase/IMP cyclohydrolase)
- HNRNPAB (heterogeneous nuclear ribonucleoprotein A/B)
- BYSL (bystin like)
- GORASP2 (golgi reassembly stacking protein 2)
- PHB1 (prohibitin 1)
- FEN1 (flap structure-specific endonuclease 1)
- GAR1 (GAR1 ribonucleoprotein)
- NOP56 (NOP56 ribonucleoprotein)
- NME2 (NME/NM23 nucleoside diphosphate kinase 2)
- RRS1 (regulator of ribosome synthesis 1)
- HMBS (hydroxymethylbilane synthase)
- UBE2T (ubiquitin conjugating enzyme E2 T)
- FBL (fibrillarin rRNA 2'-O-methyltransferase)
- MDH2 (malate dehydrogenase 2)
- PSME3 (proteasome activator subunit 3)
- IMMT (inner membrane mitochondrial protein)
- POC1A (POC1 centriolar protein A)
- CCT3 (chaperonin containing TCP1 subunit 3)
- CCT7 (chaperonin containing TCP1 subunit 7)
- TRAIP (TRAF interacting protein)
- CCT8 (chaperonin containing TCP1 subunit 8)
- CDK4 (cyclin dependent kinase 4)
- ZWINT (ZW10 interacting kinetochore protein)
- NOP16 (NOP16 nucleolar protein)
- TUBG1 (tubulin gamma 1)
- STIP1 (stress induced phosphoprotein 1)
- NHP2 (NHP2 ribonucleoprotein)
- NOLC1 (nucleolar and coiled-body phosphoprotein 1)
- TRAP1 (TNF receptor associated protein 1)
- TYMS (thymidylate synthetase)
- TIMELESS (timeless circadian regulator)
- NOB1 (NIN1 (RPN12) binding protein 1 homolog)
- HSPD1 (heat shock protein family D (Hsp60) member 1)
- AHCY (adenosylhomocysteinase)
- SRP68 (signal recognition particle 68)
- ERAL1 (Era like 12S mitochondrial rRNA chaperone 1)
- NPM1 (nucleophosmin 1)
- SNRPA1 (small nuclear ribonucleoprotein polypeptide A')
- TUFM (Tu translation elongation factor, mitochondrial)
- PA2G4 (proliferation-associated 2G4)
- MRPL45 (mitochondrial ribosomal protein L45)
- GPATCH4 (G-patch domain containing 4 (gene/pseudogene))
- CSTF2 (cleavage stimulation factor subunit 2)
- DKC1 (dyskerin pseudouridine synthase 1)
- MRPL37 (mitochondrial ribosomal protein L37)
- GART (phosphoribosylglycinamide formyltransferase, phosphoribosylglycinamide synthetase, phosphoribosylaminoimidazole synthetase)
- APEX1 (apurinic/apyrimidinic endodeoxyribonuclease 1)
- METTL13 (methyltransferase 13, eEF1A N-terminus and K55)
- CCT4 (chaperonin containing TCP1 subunit 4)
- ALG3 (ALG3 alpha-1,3- mannosyltransferase)
- MIS18A (MIS18 kinetochore protein A)
- EDC3 (enhancer of mRNA decapping 3)
- TWNK (twinkle mtDNA helicase)
- PSMB2 (proteasome 20S subunit beta 2)
- STOML2 (stomatin like 2)
- RNF26 (ring finger protein 26)
- UTP4 (UTP4 small subunit processome component)
- IMPDH2 (inosine monophosphate dehydrogenase 2)
- PPIA (peptidylprolyl isomerase A)
- DPAGT1 (dolichyl-phosphate N-acetylglucosaminephosphotransferase 1)
- PPM1G (protein phosphatase, Mg2+/Mn2+ dependent 1G)
- DNAAF5 (dynein axonemal assembly factor 5)
- SSRP1 (structure specific recognition protein 1)
- CCT6A (chaperonin containing TCP1 subunit 6A)
- EIF5A (eukaryotic translation initiation factor 5A)
- C1QBP (complement C1q binding protein)
- RAN (RAN, member RAS oncogene family)
- NAT10 (N-acetyltransferase 10)
